microRNA set: GO0050693 lbd domain binding
Species: Homo sapiens
Database: miEAA, miRWalk GO mature

microRNAs (11):
hsa-miR-103a-3p, hsa-miR-10a-5p, hsa-miR-125b-5p, hsa-miR-148b-3p, hsa-miR-181a-5p, hsa-miR-205-5p, hsa-miR-30c-5p, hsa-miR-335-5p, hsa-miR-590-3p, hsa-miR-877-5p, hsa-miR-96-5p
